cytoplasmic stress granule
Candida dubliniensis CD36, Gene Ontology annotations

A dense aggregation in the cytosol composed of proteins and RNAs that appear when the cell is under stress.

Identifier: GO:0010494
Synonyms: cytoplasmic mRNP granule; stress granule
Parent terms: is a cytoplasmic ribonucleoprotein granule
Aspect: cellular component
Evidence codes: IEA electronic annotation

Genes annotated directly (2):
- CD36_11110 (uncharacterized protein): located in, IEA
- EDC3 (Edc3p): located in, IEA
